Organism: Homo sapiens
Source: Human Reference Atlas ASCT+B tables
Organ: thymus
References: https://doi.org/10.1126/science.aay3224; https://doi.org/10.1084/jem.20080397

Gene markers (9):
- NOSIP (nitric oxide synthase interacting protein)
- ZBTB16 (zinc finger and BTB domain containing 16)
- SORL1 (sortilin related receptor 1)
- KLRB1 (killer cell lectin like receptor B1)
- ANXA1 (annexin A1)
- IL7R (interleukin 7 receptor)
- PLAC8 (placenta associated 8)
- CD40LG (CD40 ligand)
- CARHSP1 (calcium regulated heat stable protein 1)

Protein markers (2):
CD161+, CD4+

Cell type: Th17 cell, thymus
Located in: medulla of thymus
